Organism: Homo sapiens
Source: Harmonizome dataset COSMIC Cell Line Gene Mutation Profiles
Set type: cell line
Association: gene-cell line associations by mutation of gene in cell line
Measurement: gene mutation by data aggregation

Genes (1003):
TIMM9, NBEAL2, TANC2, GGA3, PRSS37, TGM1, DNAI7, TENM1, CXCR2, CASR, TMEM92, PPFIA2, ZNF44, TCHH, PKD2L1, CLMP, CATSPERB, MRM3, ABCG5, CNTNAP2, CYB5R1, TMC1, CASP2, DACH1, LRRD1,
NOX3, ZNF831, ADGRE4P, ZBED4, KIF26B, DNAH14, FBLN5, TRPM1, SLC9A5, TAGLN2, TEX13A, GUCY1A2, TOMM70, CLCN1, PLEKHM2, OR1F1, NUP210L, CYP2C19, RNF111, CACNA1H, MYBPC3, CHD1, NFASC, SCGB1D1, SDK2,
AP2B1, PRAMEF2, RBFOX1, SLC26A3, USP11, CDH26, CD2AP, BTNL9, SPEN, TRPV5, CPA2, BRIP1, IQCH, ACTN1, FAM47C, DNMBP, RALGAPB, FAM78B, SLC14A2, MDC1, EGFL6, RANBP2, RELN, ITGAD, CCDC102B,
KRT71, INTS7, ERBB3, STT3B, UBR2, MAGI1, CDC42BPG, BRCC3, PGS1, HSPG2, NOS1, MARCHF10, DCLK3, SACK1H, APOB, EBF3, ABHD17C, AIF1, TXNDC5, THPO, FGD4, ABCA2, HSPB9, KCTD19, ILDR1,
DLEC1, PACS1, CACNA1G, PLEKHG4, GOT1, MEIS1, CHTF18, ORAI1, SKA3, CARMIL3, NPC1L1, ABCC6, TMEM184A, ZSCAN5DP, GTF2F1, AGAP6, RBL2, CNTNAP5, GLA, KRT72, ZFHX4, CLDN10, MCTS1, PSG1, INPP5J,
MTX1, CCDC88C, FBXL6, IQGAP3, SLC2A6, USP22, CRTC3, SNCAIP, PTCHD1, SPRED2, CDK5RAP2, MEMO1, HTR2B, KIAA0408, SPATA4, NR1H4, UBXN4, MAPK13, NECAB2, UNC80, TOPBP1, PIK3C2B, STS, SLCO1B1, MAN1A1,
ZNF547, PPFIA3, MAPK9, CYLD, RPS6KA6, SEC23A, LRP6, USH1C, CLEC12A, DAGLA, PRICKLE2, MYO3A, UTS2, ANKRD30A, IL17RD, A2ML1, CKAP5, MTMR1, LGR5, PRKCQ, MAEL, PCDHGA4, TMEM31, TULP1, ADH1A,
AMIGO1, SNX5, EFNA4, TGM3, GOLGA4, CPZ, TBC1D19, PCDHGA5, KEL, MKRN1, PAPOLB, ZNF551, UBE2M, BGN, TMEM131L, CCM2, PAX1, IMPG1, FANCM, MARK2, OR4P4, EML5, EVPL, MARCHF9, COL6A6,
COL24A1, COL9A1, TFCP2, CALCR, TYR, PROKR1, MYRIP, PIR, HIPK1, PRPH, ANKRD11, DSCAM, PKHD1L1, ARIH1, WDFY3, KLK10, MYH15, STRADB, COL11A2, OR10K2, DISP3, CACNA1I, KLHL34, CCDC60, SLC9A7,
OR5M3, EPHA8, MLXIP, FKRP, ITPR1, CCDC88A, SMARCB1, FTH1P19, KRTAP29-1, AGK, RASGRP1, ABCB7, GRIK2, FADS3, HSF5, TRIM42, SPG11, SLITRK6, PPARA, PCDHA11, SLC25A30, ADAMTSL2, ABCC8, HCLS1, IQUB,
BEND6, AFDN, HRNR, CLCN4, PDE4DIP, PCDH10, SPESP1, POF1B, NAALADL2, FGF7, MUC19, CCDC27, NXF3, PGLYRP2, KL, BLNK, AXDND1, USP51, SLC38A6, COL22A1, TTC6, TSC22D3, COQ8A, CDC45, ITGAM,
ANKRD34A, MGAM, NEXMIF, BRAF, STAB2, SAMHD1, ADAM7, WDR72, LRIT1, TIRAP, DNMT3B, SRSF3, ARCN1, LILRB4, ELOVL3, FGFR2, SYT17, VEGFD, S100A7P3, TMOD3, BOD1L1, PKIA, UGT2A1, UBAP2, CCR1,
SRGAP3, RAB23, WNT9B, CPVL, SANBR, CD19, CNTN5, NPEPL1, SPTA1, SLC15A1, TAS2R41, MYOCD, GK2, PKD1L1, CD248, GATA2, LIMK1, FRY, EIF3A, SPIN3, LLGL2, CYP26A1, KHDC4, FRMPD4, GRIA1,
ACE, PKD2, CSF3R, NPSR1, RREB1, SLC4A8, SHLD2, PAPPA2, H2BC21, ARMCX3, TBC1D4, PAK1IP1, RUBCN, NAALADL1, INHBA, GUCA1C, DOCK11, DENND11, CROCC, CIAPIN1, ZUP1, MOB3A, MYO1A, PDE6A, CYP2C8,
OR10P1, TMEM220, XRCC3, MAN2B2, TIFAB, ANKRD36, SPN, CMA1, TBC1D25, KIAA1755, KIF5B, PLXNB2, TEKT1, KNL1, CYP4B1, LARP6, ARHGAP6, PRAMEF1, NUP214, PALLD, KLC2, PINX1, MBD5, FAM186B, DOK5,
OR6K3, YY2, HMGXB4, OR8K3, CAD, ENDOU, ABCD3, BBOX1, PRICKLE1, KRT74, HP1BP3, PGPEP1L, SLC66A2, TECPR1, TMEM62, ZNRF3, GALNT17, VAT1L, GGPS1, CYP3A4, HESX1, BICC1, PEX5, CYP1A2, MTCL2,
ADGRV1, ZSCAN5B, MYCBPAP, IFT172, TAB2, TENM2, HERC2, ARHGAP28, SEC13, ATP8B3, SPTBN2, RAB11FIP3, OR2Y1, GRID1, KIAA1210, DSC1, MB, PTCH2, MUC17, MRTFB, MVD, SORBS2, SCYL2, ZNF700, PARP12,
SEC16A, SYNJ2, UBE2J2, ADGRB1, DDI2, ANKRD46, EMILIN3, RPS9, IWS1, KIF18A, LRP1B, KLHL42, PCDHB7, TTN, THSD7A, PON1, NRG3, NR3C2, DYNC2I1, CUBN, POM121L2, CELSR1, MARK1, PLCB1, CSMD3,
DICER1, PSG9, RNGTT, FAM161B, GAA, MAPK3, HIF3A, RP1, WDR49, CCNA1, PLEKHA8P1, IFT70A, GTF3C1, SFXN4, SAMD3, OR10H5, CFAP46, DGKI, PELI2, PCNX2, STAG3, TDO2, TLL2, CDH3, RNF151,
FNDC7, IQCF5, TAPT1, PNPLA3, PKMYT1, GAPVD1, JAK1, MTMR8, VDR, TEX14, SRGAP2, FMNL1, MAP1B, DNAH10, ERN2, NOSIP, CXCL13, SP140L, ARID3A, TBC1D1, ABLIM3, RNF144B, ZMYM3, OR2K2, CISH,
SLCO1B7, SLC6A1, STK26, SEC24D, RBM25, SIPA1, SLC5A1, DOCK7, DMBT1, KALRN, MAGEA8, CDH23, CCDC73, TENM4, ARHGAP42, PCDHGA8, CIT, ZNF75D, CHORDC1, FAM86B2, CACNA1S, CUL7, KCNH2, SDK1, NID2,
SACK1B, KRTAP5-2, DCAF12L1, ADGRA1, ZNF695, FAM47B, SLC28A1, PDCD6, ANP32B, ACSBG2, MYOM2, SERPINE1, TSHZ2, LBR, RYK, ABCA3, MFSD11, CCDC33, NEUROD6, BEX4, SCFD2, NUP62CL, PTPN18, KMT2C, RASGRF2,
CDC42BPA, OBSCN, KCNJ12, SMG5, CEP162, COL17A1, CYP8B1, PAM, DOCK4, LAMA2, MORC3, TOX3, PCDHB2, ARMC3, OR10Z1, SNX13, ALDH1A2, CD4, TMEM26, ETV1, ANXA1, RCOR2, VAT1, FICD, CEP164,
UCP1, SGK1, CASS4, GPR15, CD163, FRMPD1, CD1E, UNC5A, TIMM17A, NANOGP1, TRAIP, OR51Q1, EML1, KLK3, ARMC5, PNPLA7, KRTAP10-1, PXDNL, GOLT1A, MYO3B, THBS1, MRPS7, DMD, OR1K1, FRMPD3,
DNMT3A, DST, RGPD4, POLQ, SCARA3, ISM2, DNAH6, ERC2, OR52N2, PPEF2, DCHS2, DBX2, DET1, KCNC1, PTCHD3, CACNA1C, GIMAP4, CHL1, NBEA, RIPOR3, PSMD2, ZDBF2, SALL1, TECTA, CNBD1,
JAK2, ZCCHC3, TOR1B, VIM, GPRIN2, ZNF860, CEP170, GCC1, CPNE6, MIA2, EXT2, RACGAP1, WFDC2, PPP2R1B, G6PD, PRRC2B, STAB1, ELMO1, MAPK8IP3, TRANK1, FAM170B, SYNE2, KIAA1671, MAGED1, PHIP,
IQSEC3, PCSK6, ESRP1, MYO18B, TAS2R38, DDX25, FASN, OR10G9, CCNG2, BRCA2, DDN, SPMIP8, INVS, TCEANC, HS6ST2, UBXN6, MYH1, GABARAPL3, LILRA2, FASTKD5, ZNF71, CHD9, POM121L12, CDH11, MUC6,
ABCA13, TRIM11, DNAJA3, DDX11, POLG, CDHR1, ITGB4, FRS3, GRM6, PRC1, REPIN1, LARS1, DPYS, ITGAL, NINL, DIS3L2, CSMD1, TMEM106C, ZC2HC1C, BMP4, KRT39, RGS9, OR8J1, HDAC9, CRYL1,
PHF7, CCR2, CENPE, PDCD11, TMEM132D, SPEG, ELP2, AKAP13, MUC4, UNC79, ULK2, CDH4, DSCAML1, MSI1, LAMA4, PKHD1, SZT2, EXOG, OAT, PDE6B, RYR3, MTTP, DNAJC10, HNF1A, TRPS1,
ADGRL2, ZNF725P, TNFRSF8, RERG, DGKE, ZBTB7B, EPHB4, ZNF382, OTX2, MKI67, IER3, MYH3, OR4L1, WNT8B, CTNND2, B4GALNT2, NUDT18, ADAMTS7, GAREM1, KDM5B, FREM2, KRT6A, KRTAP5-10, IRF8, KDM3A,
THSD4, KIF21B, AVPR2, PRSS2, UTP4, PCDHA7, SLC39A10, VAV3, FH, ACD, OR9K2, SLC15A5, ADAMTS4, SLC22A6, TSPAN6, POLD4, KIF26A, TCOF1, AIDA, WIPF3, LRRIQ4, HCFC1, S100A16, PRF1, WDR45B,
LIPC, HYDIN, IFT38, SIK2, NIPBL, GPR132, LOXL1, YTHDC2, PMM2, IGSF1, KIR3DL1, TDRD9, RBL1, PTPRH, FBN1, CFAP52, KIAA0825, ZNF449, PCF11, HERC5, TICAM1, ETS2, CHRM5, POTEH, CPAMD8,
MYL9, ZNF462, SYCP1, MYO9B, TRAPPC9, TUBGCP2, FRAS1, CHAD, CADM2, TNNI3K, DCP1B, STARD13, A2M, BUB3, SSH2, NFX1, ATP2C2, ARHGEF9, DRC11, CEP68, ZNF729, RRP12, LYST, ZNF492, COL2A1,
IGF2BP3, ZNF781, MARS1, FRMD4A, LRP4, KCNC3, MUC20, ZNF208, MYH4, LRP1, OSGIN1, BTNL3, SCAF8, OR56A3, LCA10, SEPTIN3, RGS14, ASXL2, PRX, MORC1, CAPN6, TRIM55, CYP2C18, GPR20, AHNAK,
OR6B1, COL12A1, DYNC1I1, GJA5, PCDHGA1, DNAH17, PAK5, SVEP1, FAT3, LAMA5, LINGO4, HELZ, ABLIM1, ASL, LIMD1, LMO3, MUC16, ADGRL3, DPP6, IBTK, CHD5, HSD17B13, TDH, ARID4B, D2HGDH,
TTC27, LRRC63, SEPTIN6, ADAMTSL3, PWWP2B, EYS, VWF, DYNC1H1, WASH4P, GRIPAP1, MED26, HUWE1, FMO5, PIWIL4, ADGRB3, PRL, GASK1B, DCLK1, NEB, ZNF182, HTR7, COL6A2, GPD1, THSD7B, NCK2,
UNC5B, COL26A1, DNAH11, SLC22A24, HSD17B6, ATP10B, PCDH15, ITGAX, CAV3, ERMP1, TNS1, ARAP3, SPTB, SLC9A2, ELN, OPN5, RBP3, CACNG2, MYH2, SARDH, BTNL2, SSX3, HOXA10, SINHCAF, OGT,
TMEM145, SLC26A8, MBD1, KREMEN1, PPP4R4, PIP4K2A, COL5A3, NPAS4, SP140, SLC39A13, ANKEF1, TBC1D24, CAPN1, USP31, LMOD2, ST6GALNAC1, DOCK3, HTR1D, PCDHB14, C1QL4, SCN10A, AP2A2, AHSG, RAI14, CGNL1,
CHN2, C5AR1, SYNGR2, PLEKHG2, CDH9, TPH1, LAMB2, MUC2, BPIFC, SERPINA3, FGF11, PIM2, MX2, ZNF28, ENTREP3, ATP8B4, KLHL12, SELPLG, GATA4, PMFBP1, SLC4A9, RAD9A, PHLDB2, RNF32, VPS11,
TUFT1, FOXP4, IRAG1, CATSPERT, EFL1, PSMD5, SCN11A, MXRA5, CRACD, PRR5, CYLC1, ABCD2, PCNX1, ARID4A, KHSRP, SNAP47, FMN2, NAV2, INPP4B, NCAM2, MUSTN1, POLH, EXOC3L4, RIC3, GABRB1,
HSD17B2, GON4L, ARHGAP22

Set: K2
cell line derived from -666 (Catalogue of Somatic Mutations In Cancer)
